Gene set: PMC10276293-mmc1.docx-3-EGFR Status EGFR
Species: Homo sapiens
Database: Enrichr library Rummagene kinases
Study: PMC10276293
Set type: gene sets mined from supplementary tables of open-access papers
Resource: https://rummagene.com/

Genes (13):
- HSPA12A (heat shock protein family A (Hsp70) member 12A)
- HSPA12B (heat shock protein family A (Hsp70) member 12B)
- HSPA13 (heat shock protein family A (Hsp70) member 13)
- HSPA14 (heat shock protein family A (Hsp70) member 14)
- HSPA1A (heat shock protein family A (Hsp70) member 1A)
- HSPA1B (heat shock protein family A (Hsp70) member 1B)
- HSPA1L (heat shock protein family A (Hsp70) member 1 like)
- HSPA2 (heat shock protein family A (Hsp70) member 2)
- HSPA4 (heat shock protein family A (Hsp70) member 4)
- HSPA4L (heat shock protein family A (Hsp70) member 4 like)
- HSPA5 (heat shock protein family A (Hsp70) member 5)
- HSPA8 (heat shock protein family A (Hsp70) member 8)
- HSPA9 (heat shock protein family A (Hsp70) member 9)
